GO Cellular Component Annotations 2023
Organism: Homo sapiens
Source: Harmonizome
curated annotations of genes with cellular components

UBC13-MMS2 complex: UBE2N, UBE2V2
  A heterodimeric ubiquitin conjugating enzyme complex that catalyzes assembly of K63-linked polyubiquitin chains, which act as a signal to promote error-free DNA postreplication repair; in Saccharomyces the complex comprises Ubc13p and Mms2p. (Gene Ontology, GO_0031372)
dentate gyrus mossy fiber: MAP1B, SLC4A8
  Distinctive, unmyelinated axons produced by granule cells. (Gene Ontology, GO_0044302)
U11/U12 snRNP: SF3B1
  A ribonucleoprotein complex formed by the association of the U11 and U12 small nuclear ribonucleoproteins. (Gene Ontology, GO_0034693)
clathrin-sculpted monoamine transport vesicle membrane: RAB3A, SLC18A1, SLC18A2, SYT1, VAMP2
  The lipid bilayer surrounding a clathrin-sculpted monoamine transport vesicle. (Gene Ontology, GO_0070083)
IgA immunoglobulin complex, circulating: IGHA1, IGHA2, IGKV3-20, JCHAIN
  A protein complex composed of two identical immunoglobulin heavy chains of an IgA isotype and two identical immunoglobulin light chains, held together by disulfide bonds, sometimes complexed with J chain or J chain and secretory component, and present in the extracellular space, in mucosal areas or other tissues, or circulating in the blood or lymph. (Gene Ontology, GO_0071746)
activating signal cointegrator 1 complex: ASCC2, ASCC3, TRIP4
postsynaptic early endosome membrane: GRIPAP1
synaptobrevin 2-SNAP-25-syntaxin-1a-complexin I complex: SNAP23, SNAP25, VAMP2
  A SNARE complex that contains synaptobrevin 2 (VAMP2), SNAP-25, syntaxin 1a, and complexin I (or orthologs thereof). (Gene Ontology, GO_0070032)
galectin complex: LGALS1, LGALS2
muscle tendon junction: HMCN1, NRAP, SMPX
  A cell-substrate junction found at the terminal anchorage site of skeletal muscle cells to tendons. (Gene Ontology, GO_0005927)
multivesicular body, internal vesicle lumen: EGFR
  The volume enclosed by the membrane of the multivesicular body internal vesicle. (Gene Ontology, GO_0097489)
extrinsic component of omegasome membrane: ATG14, ZFYVE1
  The component of the omegasome membrane consisting of gene products and protein complexes that are loosely bound to one of its surfaces, but not integrated into the hydrophobic region. (Gene Ontology, GO_0097629)
Lewy body: ARIH1, FBXO7, GPX1, PRKN, PINK1
  Cytoplasmic, spherical inclusion commonly found in damaged neurons, and composed of abnormally phosphorylated, neurofilament proteins aggregated with ubiquitin and alpha-synuclein. (Gene Ontology, GO_0097413)
epidermal lamellar body: ABCA12, KLK5, KLK7, SPINK5
  A specialized secretory organelle found in keratinocytes and involved in the formation of an impermeable, lipid-containing membrane that serves as a water barrier and is required for correct skin barrier function. (Gene Ontology, GO_0097209)
G protein-coupled receptor homodimeric complex: GRM1
  A protein complex that contains two G-protein coupled receptors (GPCRs) of the same subtype. Formation of a GPCR homodimer may be important for the transport of newly formed receptors to the cell surface, and the function of the receptor. (Gene Ontology, GO_0038038)
TEAD-YAP complex: TEAD1, TEAD2, YAP1
sheet-forming collagen trimer: COL10A1, COL8A1
  sheet-forming collagen trimer (Gene Ontology, GO_0030935)
adrenomedullin receptor complex: CALCRL, RAMP2, RAMP3
germ cell nucleus: H1-9P, SYCP1, TNP1
  The nucleus of a germ cell, a reproductive cell in multicellular organisms. (Gene Ontology, GO_0043073)
TRAPPI protein complex: TRAPPC5
Lewy neurite: FBXO7
  Elongated neuronal process, often with side branches and more than one branching point, described in brains of patients with Parkinson's disease. Lewy neurites stain positively for ubiquitin in brainstem and forebrain regions affected in Parkinson's disease. (Gene Ontology, GO_0097462)
Grb2-EGFR complex: GRB2, TNK2
  A protein complex that contains the epidermal growth factor receptor (EGFR) and Grb2, and is involved in linking EGFR activation to the p21-Ras pathway. (Gene Ontology, GO_0070436)
parallel fiber to Purkinje cell synapse: ATP2B3
mature chylomicron: APOB
  A chylomicron that contains apolipoprotein C2 (APOC2), a cofactor for lipoprotein lipase (LPL) activity, and has a mean diameter of 500 nm and density of 0.95g/ml. Mature chylomicron particles transport exogenous (dietary) lipids from the intestines to other body tissues, via the blood and lymph. (Gene Ontology, GO_0034359)
vacuolar HOPS complex: VPS39, VPS41
interleukin-2 receptor complex: IL2RA, IL2RB
  A protein complex that binds interleukin-2; comprises alpha, beta, and gamma subunits. (Gene Ontology, GO_0005893)
inner dynein arm: DNAH1, DNAH2, DNAH7, DNHD1, DNAI3
  Inner arm structure present on the outer doublet microtubules of ciliary and flagellar axonemes. The structure of inner dynein arms is complex and may vary within the axoneme. Inner and outer dynein arms have different functions in the generation of microtubule-based motility. (Gene Ontology, GO_0036156)
mucin granule: SLC17A9, VAMP8
  A secretory granule that contains mucin. (Gene Ontology, GO_0098594)
clathrin-sculpted acetylcholine transport vesicle: RAB3A, SLC18A3, SYT1
  A clathrin-sculpted lipid bilayer membrane-enclosed vesicle after clathrin release and containing acetylcholine. (Gene Ontology, GO_0060200)
AP-4 adaptor complex: AP4B1, AP4E1, AP4M1, AP4S1
  An AP-type membrane coat adaptor complex that consists of beta4, epsilon, mu4 and sigma4 subunits and is found associated with membranes in the trans-Golgi network; it is not clear whether AP-4 forms clathrin coats in vivo. (Gene Ontology, GO_0030124)
